Organism: Homo sapiens
Source: Enrichr library GO Biological Process 2026
Set type: genes annotated to a Gene Ontology biological process
Resource: http://www.geneontology.org/

Genes (156):
HJV, SDE2, BACE2, PCSK5, ADAMTS3, PCSK9, F11, ASPRV1, PTCH1, ATG4D, KEL, CPZ, RBX1, CFI, ECE2, APH1B, PRSS8, F7, ZMPSTE24, SPCS2, TLL2, IHH, ECE1, MMEL1, PCSK7,
CASP6, XPNPEP3, TMPRSS12, MMP14, OGT, ADAM10, C1RL, MME, IMMP1L, CPN1, PSEN1, CASP2, PRSS41, BACE1, MIPEP, SPCS1, PARL, PMPCB, MYRF, SPG7, C1R, MEP1A, MMP16, SPRTN, VSIR,
PSEN2, TMPRSS5, FURIN, ADAMTS13, CPE, HPR, PHEX, MBTPS1, F3, F10, F2, RCE1, PRSS50, ACTMAP, PIDD1, PSENEN, SEC11C, ATG4A, USP17L2, NCSTN, HPN, METAP2, CTSH, AEBP1, ATG4C,
F12, ATP23, OMA1, TM2D3, CASP4, PMPCA, CLN3, MYRFL, TMPRSS3, TMPRSS11E, APH1A, TMPRSS6, PRSS51, TYSND1, TMPRSS11F, GZMK, THBD, PRSS12, HGFAC, KLK6, CPM, STOML2, ADAM17, PCSK4, SEC11A,
F5, TMPRSS11A, PRSS27, DHH, TMPRSS11D, PRSS3, MASP2, ATG4B, CTSL, TMPRSS15, LGMN, CPD, SPCS3, BMP1, TMEM208, GGT1, BTRC, ECEL1, PRSS55, KLK2, PRSS22, HP, FAM111A, CASP3, IMMP2L,
ST14, ADAM9, ADAM19, YME1L1, TMPRSS2, TMPRSS4, CTSG, PCSK6, F8, LONP2, F9, CASP1, HTRA2, CTSS, AFG3L2, TMPRSS7, TMPRSS13, DDI2, SRGN, FXN, KLK3, CSTL1, SHH, EEF1AKMT4-ECE2, C1S,
KLKB1, TLL1, KLK1, MASP1, CFD, TMPRSS11B

Gene list: Protein Processing (GO:0016485)
